# non-motile cilium assembly

Organism: Rattus norvegicus
Source: Gene Ontology annotations
Aspect: biological process
Evidence codes: IBA biological aspect of ancestor; IEA electronic annotation; ISO sequence orthology; ISS sequence or structural similarity

The aggregation, arrangement and bonding together of a set of components to form a non-motile cilium.

Genes annotated directly (15):
- Arl13a (ARF like GTPase 13A): involved in, IBA
- Arl13b (ARF like GTPase 13B): involved in, IBA; IEA; ISO
- Bbs1 (Bardet-Biedl syndrome 1): acts upstream of or within, ISO | involved in, IEA; ISO
- Bbs2 (Bardet-Biedl syndrome 2): acts upstream of or within, ISO | involved in, IEA; ISO
- Bbs4 (Bardet-Biedl syndrome 4): acts upstream of or within, ISO | involved in, ISO
- Bbs7 (Bardet-Biedl syndrome 7): involved in, IEA
- Cep126 (centrosomal protein 126): involved in, IEA
- Dctn1 (dynactin subunit 1): involved in, ISS; ISO
- Exoc5 (exocyst complex component 5): acts upstream of or within, ISO | involved in, ISO
- Fuz (fuzzy planar cell polarity protein): involved in, ISS; IBA; IEA; ISO
- Ift80 (intraflagellar transport 80): acts upstream of or within, ISO | involved in, ISO
- Tmem107 (transmembrane protein 107): involved in, IBA; ISO
- Tmem17 (transmembrane protein 17): involved in, IBA; IEA; ISO
- Tmem216 (transmembrane protein 216): involved in, IBA
- Ttc8 (tetratricopeptide repeat domain 8): involved in, IEA

Genes annotated directly: acts upstream of or within, ISO (26):
Cep131, Cep290, Ahi1, Nphp3, Ift74, Ift140, Kif3a, Intu, Ift122, Spag6l, Pcdh15, Ift172, Mapre1, Ift88, Poc1a, Disc1, Dync2h1, Cep350, Ift52, Rpgrip1l, Vangl2, Stil, Cpap, Gfy, Mkks,
Mks1

Genes annotated directly: involved in, IEA; ISO (6):
- Cep250 (centrosomal protein 250)
- Cep89 (centrosomal protein 89)
- Bbs10 (Bardet-Biedl syndrome 10)
- Enkd1 (enkurin domain containing 1)
- Pcm1 (pericentriolar material 1)
- Pibf1 (progesterone immunomodulatory binding factor 1)

Genes annotated directly: acts upstream of or within, ISO | involved in, IBA (6):
Cc2d2a, Ccdc13, Csnk1d, Gorab, Ift57, Tbc1d32

Genes annotated directly: involved in, ISO (5):
C2cd3 Clcn4 Kcnf1 Kcnj10 Kcnq1

Identifier: GO:1905515
Synonyms: non-motile cilium formation; nonmotile cilium assembly; nonmotile cilium formation
Parent terms: is a cilium assembly
